# intracellular protein transport

Organism: Xenopus tropicalis
Source: Gene Ontology annotations
Aspect: biological process
Evidence codes: IBA biological aspect of ancestor; IEA electronic annotation

The directed movement of proteins in a cell, including the movement of proteins between specific compartments or structures within a cell, such as organelles of a eukaryotic cell.

Genes annotated directly: acts upstream of or within, IEA | involved in, IBA (21):
copa, copb2, copz1, napa, napb, napg, ric1, stx12, stx16, stx1a, stx1b, stx2, stx3, stx4, stx5, tsnare1, uso1, vipas39, vps26a, vps26b, vps26c

Genes annotated directly: acts upstream of or within, IEA (116):
- ap1b1 (adaptor related protein complex 1 subunit beta 1)
- ap1g1 (adaptor related protein complex 1 subunit gamma 1)
- ap1g2 (adaptor related protein complex 1 subunit gamma 2)
- ap1m1 (adaptor related protein complex 1 subunit mu 1)
- ap1m2 (adaptor related protein complex 1 subunit mu 2)
- ap1s1 (adaptor related protein complex 1 subunit sigma 1)
- ap1s2 (adaptor related protein complex 1 subunit sigma 2)
- ap1s3 (adaptor related protein complex 1 subunit sigma 3)
- ap2a1 (adaptor related protein complex 2 subunit alpha 1)
- ap2a2 (adaptor related protein complex 2 subunit alpha 2)
- ap2b1 (adaptor related protein complex 2 subunit beta 1)
- ap2m1 (adaptor related protein complex 2 subunit mu 1)
- ap2s1 (adaptor related protein complex 2 subunit sigma 1)
- ap3b1 (adaptor related protein complex 3 subunit beta 1)
- ap3b2 (adaptor related protein complex 3 subunit beta 2)
- ap3d1 (adaptor related protein complex 3 subunit delta 1)
- ap3m2 (adaptor related protein complex 3 subunit mu 2)
- ap3s1 (adaptor related protein complex 3 subunit sigma 1)
- ap3s2 (adaptor related protein complex 3 subunit sigma 2)
- ap4b1 (adaptor related protein complex 4 subunit beta 1)
- ap4e1 (adaptor related protein complex 4 subunit epsilon 1)
- ap4m1 (adaptor related protein complex 4 subunit mu 1)
- ap4s1 (adaptor related protein complex 4, sigma 1 subunit)
- appbp2 (amyloid beta precursor protein (cytoplasmic tail) binding protein 2)
- bcap29 (B cell receptor-associated protein 29)
- bcap31 (B cell receptor associated protein 31)
- cd74 (CD74 molecule)
- chm (choroideremia (Rab escort protein 1))
- clta (clathrin light chain A)
- cltb (clathrin, light chain B)
- cltc (clathrin, heavy chain (Hc))
- cltcl1 (clathrin heavy chain like 1)
- cog3 (component of oligomeric golgi complex 3)
- cog7 (component of oligomeric golgi complex 7)
- copb1 (COPI coat complex subunit beta 1)
- copg1 (COPI coat complex subunit gamma 1)
- copg2 (COPI coat complex subunit gamma 2)
- cse1l (CSE1 chromosome segregation 1-like)
- exoc6 (exocyst complex component 6)
- exoc6b (exocyst complex component 6B)
- exph5 (exophilin 5)
- f8a1 (coagulation factor VIII)
- gga1 (golgi-associated, gamma adaptin ear containing, ARF binding protein 1)
- gga3 (golgi-associated, gamma adaptin ear containing, ARF binding protein 3)
- ipo11 (importin 11)
- ipo13 (importin 13)
- ipo4 (importin 4)
- ipo5 (importin 5)
- ipo7 (importin 7)
- ipo8 (importin 8)
- ipo9 (importin 9)
- kpnb1 (karyopherin (importin) beta 1)
- LOC100486361 (synaptotagmin-like protein 2)
- LOC100486598 (exportin-5)
- LOC100491292 (circularly permutated Ras protein 1)
- LOC100491589 (synaptotagmin-like protein 2)
- mlph (melanophilin)
- myrip (myosin VIIA and Rab interacting protein)
- nup214 (nucleoporin 214)
- rab3a (RAB3A, member RAS oncogene family)
- rab3b (RAB3B, member RAS oncogene family)
- rab3c (RAB3C, member RAS oncogene family)
- rab3d (RAB3D, member RAS oncogene family)
- ramp1 (receptor (G protein-coupled) activity modifying protein 1)
- ramp2 (receptor activity modifying protein 2)
- ramp3 (receptor (G protein-coupled) activity modifying protein 3)
- rims1 (regulating synaptic membrane exocytosis 1)
- rims2 (regulating synaptic membrane exocytosis 2)
- rph3a (rabphilin 3A)
- rph3al (rabphilin 3A like (without C2 domains))
- sar1a (secretion associated, Ras related GTPase 1A)
- sar1b (secretion associated, Ras related GTPase 1B)
- sec23a (Sec23 homolog A, COPII coat complex component)
- sec23b (Sec23 homolog B, COPII coat complex component)
- sec24a (SEC24 homolog A, COPII coat complex component)
- sec24b (SEC24 homolog B, COPII coat complex component)
- sec24c (SEC24 homolog C, COPII coat complex component)
- sec24d (SEC24 homolog D, COPII coat complex component)
- sec61b (SEC61 translocon beta subunit)
- sec61g (SEC61 translocon gamma subunit)
- selenos (selenoprotein S)
- snapin (SNAP-associated protein)
- snx1 (sorting nexin 1)
- snx10 (sorting nexin 10)
- snx11 (sorting nexin 11)
- snx2 (sorting nexin 2)
- snx5 (sorting nexin 5)
- snx9 (sorting nexin 9)
- srpra (SRP receptor subunit alpha)
- stx11 (syntaxin 11)
- stx18 (syntaxin 18)
- stx6 (syntaxin 6)
- sytl1 (synaptotagmin like 1)
- sytl2 (synaptotagmin like 2)
- sytl3 (synaptotagmin like 3)
- sytl4 (synaptotagmin like 4)
- sytl5 (synaptotagmin like 5)
- tgfbrap1 (transforming growth factor beta receptor associated protein 1)
- tnpo1 (transportin 1)
- tnpo2 (transportin 2)
- tnpo3 (transportin 3)
- tomm20 (translocase of outer mitochondrial membrane 20 homolog)
- tomm22 (translocase of outer mitochondrial membrane 22 homolog)
- vps11 (VPS11, CORVET/HOPS core subunit)
- vps16 (VPS16, CORVET/HOPS core subunit)
- vps18 (VPS18, CORVET/HOPS core subunit)
- vps39 (VPS39 HOPS complex subunit)
- vps41 (VPS41, HOPS complex subunit)
- vti1a (vesicle transport through interaction with t-SNAREs 1A)
- vti1b (vesicle transport through interaction with t-SNAREs 1B)
- XB5896658 (provisional ortholog of syntaxin 3)
- xpo1 (exportin 1)
- xpo5 (exportin 5)
- xpo5.2 (exportin 5, gene 2)
- xpo6 (exportin 6)
- xpo7 (exportin 7)

Genes annotated directly: involved in, IBA (57):
- acacb (acetyl-CoA carboxylase beta)
- arf1 (ADP ribosylation factor 1)
- arf11l.2 (ADP-ribosylation factor-like 11 gene2)
- arf3 (ARF GTPase 3)
- arf4 (ARF GTPase 4)
- arf6 (ADP-ribosylation factor 6)
- arf6.2 (ADP-ribosylation factor 6)
- arfip1 (ARF interacting protein 1)
- arfip2 (ARF interacting protein 2)
- arfrp1 (ARF related protein 1)
- arl1 (ARF like GTPase 1)
- arl11 (ARF like GTPase 11)
- arl11l (ADP-ribosylation factor-like 11 like gene 1)
- arl14 (ARF like GTPase 14)
- arl4a (ARF like GTPase 4A)
- arl4c (ARF like GTPase 4C)
- arl5a (ARF like GTPase 5A)
- arl5b (ARF like GTPase 5B)
- arl5c (ARF like GTPase 5C)
- arl6 (ARF like GTPase 6)
- aspscr1 (alveolar soft part sarcoma chromosome region, candidate 1)
- copz2 (COPI coat complex subunit zeta 2)
- fam91a1 (family with sequence similarity 91 member A1)
- gp25l (Glycoprotein 25L)
- kif13a (kinesin family member 13A)
- LOC100490836 (kinesin-like protein KIF13B)
- LOC100497128 (uncharacterized LOC100497128)
- LOC108648793 (kinesin-like protein Klp98A)
- LOC108648901 (uncharacterized LOC108648901)
- LOC116407755 (kinesin-like protein KIF13A)
- LOC116407776 (kinesin-like protein KIF13B)
- LOC116408029 (ADP-ribosylation factor-like)
- pick1 (protein interacting with PRKCA 1)
- rab20 (RAB20, member RAS oncogene family)
- scfd1 (sec1 family domain containing 1)
- snx17 (sorting nexin 17)
- snx27 (sorting nexin family member 27)
- snx31 (sorting nexin 31)
- snx8 (sorting nexin 8)
- stx7 (syntaxin 7)
- stxbp1 (syntaxin binding protein 1)
- stxbp2 (syntaxin binding protein 2)
- stxbp3 (syntaxin binding protein 3)
- tbc1d13 (TBC1 domain family member 13)
- tmed1 (transmembrane p24 trafficking protein 1)
- tmed10 (transmembrane emp24-like trafficking protein 10 (yeast))
- tmed10l (transmembrane p24 trafficking protein 10 like)
- tmed2 (transmembrane p24 trafficking protein 2)
- tmed4 (transmembrane p24 trafficking protein 4)
- tmed5 (transmembrane p24 trafficking protein 5)
- tmed7 (transmembrane p24 trafficking protein 7)
- tmed9 (transmembrane p24 trafficking protein 9)
- trim23 (tripartite motif containing 23)
- unc93b1 (unc-93 homolog B1, TLR signaling regulator)
- vps45 (vacuolar protein sorting 45 homolog)
- wls (wntless Wnt ligand secretion mediator)
- znf385b (zinc finger protein 385B)

Further genes annotated to more specific terms (111):
c2cd5, cchcr1, desi1, dnajc15, dnajc19, dnlz, erbin, fam53a, fam53c, gid4, gin1, gnptab, grip1, grip2, grpel1, grpel2, heatr3, hikeshi, igf2r, kpna1, kpna2, kpna3, kpna4, kpna6, kpna7,
lamp2, LOC100485203, lonp2, lrrc1, lrrc7, m6pr, mon1a, mon2, nup107, nup133, nup153, nup155, nup188, nup50, nup54, nup62, nup85, nup88, nup93, nup98, nutf2, pam16, pex1, pex10, pex12,
pex13, pex14, pex19, pex2, pex26, pex3, pex5, pex5l, pex6, pex7, pik3r4, ptpn23, pttg1ip, pttg1ip2, rab11a, ran, ranbp2, ranbp3, ranbp3l, rilpl1, rilpl2, romo1, rpain, rtn2, scarb2,
scrib, sec13, sec61a1, sec62, snf8, snupn, sorl1, sprn, srp14, srp54, stam, strada, stradb, timm17a, timm17b, timm21, timm23, timm44, timm50, tomm40, tomm40l, tomm7, tomm70, tpr, tram1,
tram2, trarg1, vps25, vps28, vps35, vps36, vps37a, vps37b, vps37d, vps8, xpo4

Identifier: GO:0006886
Parent terms: is a protein transport; is a intracellular transport; part of intracellular protein localization
Child terms with annotated genes: protein import into nucleus (45); protein export from nucleus (13); protein targeting to vacuole (17); protein transport within lipid bilayer (2); protein transport to vacuole involved in ubiquitin-dependent protein catabolic process via the multivesicular body sorting pathway (6); protein import into peroxisome membrane (3); intracellular protein transmembrane transport (40); neurotransmitter receptor transport, postsynaptic endosome to lysosome (1); endosome to plasma membrane protein transport (9)
